Transcription factor: DRGX (dorsal root ganglia homeobox)
Species: Homo sapiens
Database: ChEA3 tissue library, osteoblast
Content: genes co-expressed with the factor in samples of this tissue

Co-expressed genes (300):
AC006153.3, ADCY8, TCP11X3P, ELFN1, ITPRIP, GPR68, VSTM4, ABTB3, GALNT9, KRTAP13-2, ARC, GRIK3, HSPA7, RTL6, PRSS22, HSPA6, AC016831.5, AK4P6, OR4P1P, RP11-1094M14.1, RP11-266I3.8, RP11-3J11.1, RP11-497J7.1, RP11-640A1.4, RPL39P33,
HSPA1A, BRIX1P1, KRTAP4-2, PSKH2, RP11-21G20.4, GADD45G, KRTAP9-12P, RP11-410C4.1, CTD-2515C13.1, NDUFAF4P2, CTC-260E6.2, IL1RN, SSU72P6, DUTP5, RP11-349G13.2, OPN1MW2, KRT8P23, SMOX, AC017104.4, SEMA4C, AC002075.3, AC009313.2, RP11-513D4.3, RPS3AP15, THBD,
AC114814.2, MRPL42P2, RGS16, FGFR3P1, BMP2, CHST1, RDH8, SOX1, AC055876.1, GREM2, GSC2, HSPA1B, RPL18P11, LIF, SRXN1, BCL11B, RP11-160C18.4, HCG4P8, NTSR1, CCL20, CDK5RAP2, PIK3R6, JARID2, LL0YNC03-29C1.1, MAD1L1,
SLC16A6, RP11-133N21.12, PPP1R15A, SPRY2, RPL7P53, CACNA1G, WNT5A, CFHR2, CTB-161J7.1, KCNF1, RPL7L1P12, CYMP, LORICRIN, DUOXA1, RP11-75L1.6, IL38, NAMPT, LGI2, BMPR1B, AC016708.2, KCNJ18, FTHL18P, MMP12, PROK2, TNFRSF11A,
ADAMTS8, EGLN3, RP11-335F8.2, TTC4, AKR1C1, DNAJA4, HCG22, DNAJB1, RP11-416L21.2, HSPH1, PRDM4, CXCL8, POGK, PTGS2, TPSP2, FOXJ1, FHOD1, RP11-416H1.1, RP11-787D11.1, IL36R, TSC22D1, RP11-569G9.7, OR5AU1, UBC, POPDC3,
CTRB2, EREG, SMAD7, FGF6, CNNM4, ZFP91, LRRC4, CEBPE, TNFRSF1B, CCR1, PITPNC1, NTN1, SNAI1, LPL, BDKRB1, SFTPA1, SLC26A9, IRX5, C1QL2, EMP1, GJA8, GDNF, ODF1, PDPN, PREX1,
GPR84, GPR15, AC093166.4, ASCL1, PRSS41, CH507-9B2.1, OTUD7A, SPINK4, TSPAN7, AC254952.1, RPS7P12, FOXQ1, IL33R, SALL4P5, RP11-29O6.2, SLC26A3, CH507-152C13.3, EIF5, DOK2, TACR1, TRPC3, TEX55, RRN3, IQSEC3, NETO2,
ZNF473, RASD1, EGR4, RP11-11A9.1, UBN1, FIP1L1, RPSAP20, FTLP8, AP001425.14, PCDHGC3, CCL1, BEND5, PGD, NR0B1, EEF1A1P39, KLF13, NHSL3, STK24, FRG2FP, CCL27, MUC5AC, BAIAP2, ESM1, ATF1P1, RP1-49C23.1,
KB-1410C5.1, ENPP6, AKR1B10, BRD2, RPS4XP21, GRIK4, RP11-644F5.15, C5orf47, GARIN4, SERTAD2, PARVB, MYO5B, PHLDA1, LLNLF-173C4.2, CLMP, COPS8, RP11-98D18.7, ADCY1, KLHL21, LTA, CSGALNACT2, LARP7P2, NQO1, TMEM179, SLC35G2,
CCNJ, ADAM12, RXFP1, RP11-561N12.5, RP4-725G10.4, CD44, CD300LB, ZMIZ1, SCFD2, RP11-214K3.25, AMD1, LRFN5, HAS2, SEPTIN9, PPP3R2, SHISAL1, AJAP1, COX5BP7, TRBV6-5, RP1-93L7.4, RP11-511B7.1, RP11-622A1.1, RP11-960H2.2, SDC4P, AF131216.1,
LMX1B, HSP90AB1, AC092170.1, RP11-140K17.2, SYNJ2, RP5-991C6.2, RP11-432M8.8, FAM222A, RPSAP10, RP11-1053O12.1, HSD3B2, LIPN, PLD5, CDC42P4, RP11-690I21.3, RP11-779O18.2, TICAM1, TIPE3, ADORA2BP1, NAA50, DUSP10, SEMA3A, PSMA6P3, MT1G, ELK3,
ANXA5, RP11-536C10.1, RP13-644M16.5, RASA3, RPL21P13, PPIL1P1, BASP1, CTD-2224J9.4, BEGAIN, RP5-836E8.1, TAFA3, MEPCE, RNF4, PNMA1, C22orf42, HTR7, WDR3, PAICSP2, NANOGP4, TJP2, ATP5MGP6, RPL36AP35, MIEF1, RP11-788A1.1, AC064853.3
